Organism: Xenopus tropicalis
Source: Gene Ontology annotations
Aspect: molecular function
Evidence codes: IBA biological aspect of ancestor; IEA electronic annotation

Genes annotated directly (1):
- tnfrsf4 (TNF receptor superfamily member 4): enables, IEA

Genes annotated directly: enables, IBA (4):
fas, tnfrsf10b, tnfrsf11a, tnfrsf1a

GO term: tumor necrosis factor receptor activity
Combining with tumor necrosis factor, a proinflammatory cytokine produced by monocytes and macrophages, to initiate a change in cell function.
Identifier: GO:0005031
Synonyms: TNF receptor activity; tumor necrosis factor-activated receptor activity
Parent terms: is a death receptor activity
